PIM2 (Pim-2 proto-oncogene, serine/threonine kinase)
Homo sapiens, KEA3, prePPI library

Content: binding partners predicted by PrePPI

Interacting proteins (472):
ABL1, ABL2, ACAP1, ACSL5, ACVR1B, ADRA1B, ADRB2, AGAP1, AGAP5, AIFM2, AKT1, AKT2, AMBRA1, AP2A1, AP2A2, APC, APOA4, APOBEC3G, APOC2, APOE, AR, ARAF, ARHGEF2, ARNT, ARRB2,
ASAP1, ASZ1, ATG101, ATG13, ATG14, ATG16L1, ATG16L2, ATG4B, ATG4D, ATG9B, ATM, ATP2A1, ATP2C1, ATXN1, AURKA, AURKB, BAD, BAG3, BAG4, BARD1, BAX, BBC3, BCL2, BCL2L1, BCL3,
BCR, BECN1, BID, BMPR2, BMX, BRAF, BRCA1, BRCA2, BTK, BTRC, BUB3, CALR, CAMK1, CAMK2A, CAMKK1, CAMKK2, CARD11, CASP1, CASP10, CASP3, CASP7, CASP8, CBLB, CBX4, CC2D1A,
CCK, CCL19, CCL5, CCL8, CCNA1, CCNA2, CCNB1, CCNB3, CCND3, CCNF, CCNG1, CCNK, CD28, CD2AP, CD40, CD44, CD8A, CD8B, CDK1, CDK11B, CDK13, CDK2, CDK3, CDK5R1, CDK6,
CDK7, CDK9, CDKN2A, CENATAC, CFLAR, CHEK1, CHEK2, CHUK, CISD2, CKS2, CLK4, CLN3, CLU, CPEB1, CSK, CSNK1A1, CSNK1D, CSNK1E, CSNK2A1, CSNK2A2, CSNK2A3, CTNNB1, CTSD, CUL3, CUTC,
CXCR4, CXXC5, CYP26B1, DAP, DAPK1, DAPK2, DAPK3, DCLK1, DDX3X, DMC1, DMWD, DNAJA1, DNAJB1, DNAJB2, DRAM1, ECT2, EEF1D, EEF1G, EGFR, EIF2AK2, EIF2AK3, EIF2AK4, EML4, ERBB2, ERBB3,
ERBB4, ESR1, F7, FABP1, FANCA, FASLG, FBH1, FCMR, FGD2, FGFR1, FGFR2, FGR, FKBP1A, FLNA, FLT1, FOXO1, FURIN, FYN, FZR1, GABARAPL2, GABPB1, GAPDHS, GGCT, GIT1, GIT2,
GJA1, GMIP, GPKOW, GRB2, GRK2, GRK5, GRK6, GSK3A, GSK3B, H1-8, H2AX, HCK, HCLS1, HDAC1, HDAC6, HIF1A, HIPK2, HNRNPH3, HSP90AA1, HSP90AB1, HSPA2, HSPA4, HSPA5, HSPBP1, HSPH1,
HTR2B, IFI6, IFNG, IGF1, IGF1R, IKBKB, IKBKE, IKBKG, IL10, IL1B, IL2RB, ILK, INSR, IRAK1, IRAK2, IRAK3, IRF3, IRF9, IRS1, IRS2, ITCH, ITK, JAK1, JAK2, JAK3,
JUN, KIT, L3MBTL1, LATS1, LATS2, LAX1, LCK, LGALS9, LILRB1, LIMK1, LIMK2, LITAF, LRRK2, LY96, LYN, LYST, MAEL, MAP1LC3A, MAP1LC3B, MAP2K1, MAP2K4, MAP2K7, MAP3K1, MAP3K10, MAP3K11,
MAP3K14, MAP3K2, MAP3K20, MAP3K3, MAP3K4, MAP3K5, MAP3K6, MAP3K7, MAP3K8, MAP4K1, MAPK1, MAPK12, MAPK15, MAPK3, MAPK6, MAPK8, MAPK8IP1, MAPK8IP2, MAPK8IP3, MAPKAPK2, MAPKAPK5, MAPRE1, MARK2, MARK3, MAST1,
MATK, MAVS, MCL1, MDM2, MEI1, MIB2, MIER1, MLH1, MLH3, MLXIPL, MRE11, MSH6, MTOR, MYH9, NBN, NBR1, NDFIP2, NDUFB8, NEDD4, NEK2, NEK6, NEK8, NFKB1, NFKBIA, NFKBIB,
NFKBID, NOTCH1, NPC1, NPM1, NRDC, NTRK1, NUMA1, NUP98, OXSR1, PACSIN3, PAK1, PAK2, PASK, PDPK1, PELI1, PEX13, PHKG2, PHLDA3, PIM1, PIM3, PINK1, PIWIL1, PKMYT1, PKN1, PLCG2,
PLK1, PLK2, PLK3, PLK5, PMAIP1, PML, PNPLA2, POLR3A, PPIL2, PPP2CA, PPP5C, PRCC, PRKAA1, PRKAA2, PRKACA, PRKACB, PRKAG1, PRKAR1B, PRKAR2A, PRKCA, PRKCB, PRKCD, PRKCE, PRKCG, PRKCH,
PRKCI, PRKCQ, PRKCZ, PRKD1, PRKD2, PRKN, PSEN1, PSMD1, PSMD10, PSMD4, PTK2B, PTPN7, PTPRC, RAB24, RAD21, RAD50, RAD51C, RAF1, RB1CC1, REC8, RELA, RET, RGS19, RHOA, RHOH,
RIPK1, RIPK2, RIPK3, RNF180, RNF31, ROCK1, RPA1, RPL21, RPS6KA1, RPS6KB1, RUBCN, SFN, SGK3, SH3D19, SIK1, SIN3A, SIRT1, SMAD3, SMAD7, SMC1A, SMC3, SNCA, SOCS1, SOCS3, SOD2,
SOX2, SQSTM1, SRC, SRPK1, STAT1, STAT5A, STK11, STK25, STK26, STK4, STUB1, SUMO1, SUMO2, SUV39H2, SYCP2, SYCP3, SYK, TAB2, TAF1, TAF1L, TAF5, TAOK2, TAOK3, TBK1, TEK,
TERF1, TEX15, TFG, TGFBR1, TIMM13, TIMM50, TM9SF1, TMEM74, TNF, TNFRSF1A, TNFSF11, TOE1, TOMM70, TP53, TP73, TRAF1, TRAF2, TRAF4, TRAF5, TRAF6, TRIB1, TRIB2, TRIB3, UBC, UBD,
UBE2N, UBE2V1, UBR2, ULK1, USP5, VAV1, VCP, VRK1, VRK3, WIPI1, YWHAB, YWHAE, YWHAG, YWHAQ, YWHAZ, ZAP70, ZC3HAV1, ZDHHC13, ZDHHC17, ZEB2, ZFP36, ZNF821
